Transcription factor: ZNF425 (zinc finger protein 425)
Species: Homo sapiens
Database: ChEA3 tissue library, adipose
Content: genes co-expressed with the factor in samples of this tissue

Co-expressed genes (300):
MINAR1, NUDT11, ZNF497, P3H1, GPX8, TMEM263, ELOVL4, PCDHGB4, GPX7, B3GNT9, XXYLT1, LRRC8E, SLC35B2, TMED3, PRMT6, CHPF2, HARBI1, UBFD1, ALDH18A1, ZNF229, POPDC3, FKBP10, OSTC, CCNE1, SEC61A1,
CERCAM, MINPP1, RAB34, TWSG1, FKBP14, DDOST, NAT14, ARSJ, THG1L, RPL32P29, TLCD3A, SIX4, NCDN, TBL2, FAF2, NIPSNAP1, YIPF5, COPB2, ALG1, NT5DC2, WASF1, ARMCX2, SNPH, FAM171B, HIF1A,
MORF4L2, POGLUT2, BAG2, CALU, CPLANE2, TLCD5, ALG2, SMIM13, CCDC78, PYCR1, IGF2BP2, PRDX4, IKBIP, LRRC42, GALNT2, SERPINH1, SAMD15, SHISA4, PIK3R2, AP1S1, SRPRB, BLOC1S4, NRSN2, MAGED4B, ARSB,
ZMAT3, LPAR1, CCDC8, B3GALT6, COL5A2, GPSM1, DNAAF2, SPATA31H1, DYNLT2B, MAGED1, DEPDC7, MEIS3, PLIN3, SHMT2, TRAF7, VEPH1, P3H4, MAGED4, SUGCT, SMG8, PARS2, P4HA1, SPRN, ZNF771, TRIM32,
KBTBD6, GDF11, COPS8, SMARCA1, SCRN1, ZNF668, TNFRSF10B, NCS1, TXLNA, ZFP69B, FEZ1, IGF2BP3, KDM5B, C14orf119, SLC2A10, AEN, PDIA5, COL1A2, COPG1, TRAF4, SERP2, ZNF408, CBX8, COL3A1, CKAP4,
ELK1, GJD3, FOXD1, P3H3, SPINDOC, TSPAN5, FAM53A, VAX2, SMPD1, PLOD1, ZNF286A, ASAP3, TCTN3, SLC1A1, YIF1B, CCDC74A, P4HA2, TPM2, COPB1, TMEM198, SQLE, POLR3D, BEND6, METAP1, ST6GALNAC4,
MAP1A, DDAH1, PCDHGB5, C8orf48, FKBP7, SNAP47, CDH10, TRAM2, SIGMAR1, AP2A1, TIGAR, FBXW9, MSL3B, TP53RK, EMILIN1, RPS19, NIPA2, CHST10, C6orf120, SUMF2, FAM86JP, NSF, PFN2, RP11-598P20.3, TMEM184C,
ZNF581, ANKRD34A, TIGD5, EXT2, EFNA4, PHF23, FAS, TOB2P1, RHBDL1, MFAP2, SEC31A, PFKM, SSR3, DPY19L1, MOCOS, LRRC41, BRSK1, GSR, ERGIC1, BAX, ZNF214, SFXN1, ANO4, GNB1L, BCAT1,
TP53I3, ULBP3, TPST1, DIABLO, LOXL1, AP2S1, BEX3, NAB2, PCDHGA11, DZIP1, ZNF239, POLR3B, HSD11B1L, TOR1A, DPCD, TMEM115, RAB23, PPP1R3C, DDX31, HPS6, TWNK, MTHFD2, FAM114A1, FKRP, LLGL1,
SEC24D, SEC13, SEPTIN9, HHIPL1, CHPF, MORN4, ESPNL, LMAN2, CCDC74B, SOX12, IL17RB, HEPH, DCAF13, EVC, SLC9D1, MCU, IARS1, PCOLCE, TM9SF1, SESN2, BBC3, PDIA6, RUVBL1, LAYN, KTI12,
ZSCAN23, SRXN1, POLH, IGF2BP1, PDLIM4, MYDGF, RABIF, PCDHGA1, TLCD1, CBX6, KIF3C, PTK7, FBXO10, RPP40, CNN2, YARS1, TMEM39A, ZMYND19, NOA1, IFI27L2, MPZL1, TXNDC5, KIF7, HAGHL, C12orf75,
KCTD17, DVL2, PRSS12, SSR4P1, CUL7, TARS1, ACTL10, CENPBD2P, SLC7A11, DNAJC12, LMAN1, S100A3, GLB1, LARS2, CDK5, EVA1B, SPOCK1, SLC26A6, PCDHGA4, DDB1, FIBP, EPRS1, BASP1, CPT1C, SPATA18
